Transcription factor: RARA (retinoic acid receptor alpha)
Organism: Homo sapiens
Source: UniBind robust binding sites (part 4 of 6)
Method: ChIP-seq peaks with a well-placed motif match, within 1000 bases of a transcription start site; from most of the collection's experiments

Genes with a site, most supported first, continued:
CCDC102A, ADGRG5, ENSG00000260828, ADGRG1, ADGRG3, DRC7, AC018552.2, KATNB1, KIFC3, RNU6-20P, USB1, MMP15, CSNK2A2, AC009107.1, GINS3, AC009118.2, SETD6, ENSG00000289004, CNOT1, SLC38A7, GOT2, ENSG00000245768, AC012325.1, BEAN1-AS1, CKLF-CMTM1,
DYNC1LI2, DYNC1LI2-DT, ENSG00000288854, CDH16, RRAD, CIAO2B, CES2, CES3, CES4A, ENSG00000280334, PHAF1, B3GNT9, E2F4, ENSG00000280163, FBXL9P, TMEM208, LRRC36, KCTD19, RNU1-123P, TPPP3, ZDHHC1, HSD11B2, AC009061.1, ATP6V0D1, ATP6V0D1-DT,
AGRP, RIPOR1, AC027682.5, CARMIL2, ACD, PARD6A, ENKD1, C16orf86, THAP11, CENPT, NRN1L, PSKH1, ENSG00000261884, LCAT, DUS2, DDX28, ENSG00000261864, MIR6773, AC020978.4, ENSG00000279693, CDH1, HAS3, SNTB2, ENSG00000260914, PDF,
NIP7, COG8, TMED6, ENSG00000259900, TERF2, CYB5B, NFAT5, MIR1538, NQO1-AS1, NQO1, NQO1-DT, PDPR, AARS1, DDX19B, ENSG00000260537, DDX19A, DDX19A-DT, FCSK, COG4, SF3B3, IL34, ENSG00000260156, ENSG00000279122, VAC14, CMTR2,
LOC102723786, CALB2, ENSG00000261348, ZNF23, ENSG00000247324, ZNF19, TAT-AS1, RNU6-208P, AC009097.3, SNORD71, ENSG00000279592, ZNF821, ENSG00000289937, HP, AC009087.1, DHX38, TXNL4B, PMFBP1, AC009075.1, ZFHX3-AS1, LINC01572, ZFHX3, HCCAT5, AC116667.2, ENSG00000261227,
AC009053.2, PDPR2P, RNU6-237P, WDR59, AC099508.1, AC099508.2, ENSG00000240338, LOC100506281, TMEM170A, ENSG00000261717, AC009163.6, ENSG00000291051, TMEM231, AC025287.2, KARS1, ENSG00000166848, CPHXL, MON1B, NUDT7, WWOX, AC079414.3, WWOX-AS2, ENSG00000260479, MAF, LINC01227,
AC099313.1, CMC2, CENPN, ENSG00000286221, ATMIN, ENSG00000260213, C16orf46, ENSG00000245059, CMIP, ENSG00000279021, ENSG00000279476, MIR7854, ENSG00000289733, HSD17B2, HSBP1, CDH13-AS2, ENSG00000288849, HSDL1, DNAAF1, KLHL36, AC025280.1, AC025280.2, AC026469.1, MIR5093, GINS2,
CLMB, ENSG00000289932, IRF8, ENSG00000268804, AC092723.5, ENSG00000280419, AC105429.1, KLHDC4, AC126696.1, SLC7A5, CA5A, BANP, AC138512.1, ZFPM1, MIR5189, ZC3H18, ENSG00000289151, MVD, SNAI3-AS1, SNAI3, CTU2, CDT1, ENSG00000261226, CBFA2T3, AC135782.3,
LINC00304, CDH15, ZNF778, ZNF778-DT, ANKRD11-AS2, LOC128462377, AC092120.1, ENSG00000287351, RNU6-430P, ENSG00000197912, RPL13, ENSG00000200084, DPEP1, CHMP1A, SPATA33, CDK10, LINC02166, ZNF276, TCF25, DEF8, CENPBD1P, AFG3L1P, DRC4, URAHP, PRDM7,
AC133919.2, ENSG00000277349, DOC2B, LIAT1, LOC105371430, TLCD3A, GLOD4, MRM3, LOC101927727, TIMM22, AC144836.1, SLC43A2, RN7SL105P, AC130343.2, PRPF8, TLCD2, MIR22, WDR81, MIR22HG, SERPINF2, ENSG00000262445, ENSG00000279040, AC090617.1, TSR1, ENSG00000289388,
AC006435.1, MNT, PAFAH1B1, ENSG00000272911, CLUH, AC005696.1, CCDC92B, OR1E1, ASPA, SPATA22, TRPV3, P2RX5, P2RX5-TAX1BP3, ITGAE, P2RX1, ATP2A3, ENSG00000263219, SPNS3, MYBBP1A, GGT6, AC118754.2, ARRB2, MED11, CXCL16, TM4SF5,
GLTPD2, ENSG00000280254, PSMB6, PLD2, MINK1, ENSG00000230201, CHRNE, RNF167, SLC25A11, PFN1, MIR6864, MIR6865, CAMTA2, AC004771.3, INCA1, ZNF594, ZNF594-DT, RABEP1, C1QBP, DHX33, ENSG00000262099, NLRP1, PIMREG, MED31, C17orf100,
TEKT1, ENSG00000215067, RNASEK, BACC1, ENSG00000267047, ENSG00000267532, BCL6B, SLC16A13, ASGR1, ACADVL, DVL2, PHF23, GPS2, ACAP1, TNK1, TMEM256, ENSG00000262481, FGF11, ENSG00000272884, CHRNB1, TNFSF12, TNFSF12-TNFSF13, SENP3, WRAP53, TP53,
DNAH2, KDM6B, ENSG00000288748, ENSG00000288929, CYB5D1, RNF227, TRAPPC1, GUCY2D, ENSG00000279174, AC129492.2, ENSG00000214999, MIR4521, AURKB, CTC1, ENSG00000289984, KRABD2, AC135178.4, RPL26, ENSG00000263809, ENSG00000288750, NDEL1, MYH10, PIK3R5, PIK3R5-DT, CFAP52,
GAS7, SCO1, ADPRM, ZNF18, ENSG00000289910, LINC02093, AC005224.1, ENSG00000230647, ENSG00000251537, AC005324.5, ZNF286A, ENSG00000255104, ENSG00000237057, ADORA2B, TTC19, ZSWIM7, AC002553.1, NCOR1, CENPV, SNORD49A, ZNF624, AC098850.2, RNASEH1P2, ENSG00000290698, LINC02090,
ENSG00000225442, PLD6, NT5M, MED9, RNU6-468P, ENSG00000274836, SMCR5, SREBF1, ATPAF2, GID4, DRG2, FLII, MIEF2, ENSG00000154874, ENSG00000291090, FBXW10, ENSG00000265185, ENSG00000263934, EPN2, EPN2-AS1, B9D1, MAPK7, SLC47A1, ALDH3A2, AC115989.1,
SPECC1, CCDC144CP, LGALS9B, ENSG00000233098, CCDC144NL, RNASEH1P1, DHRS7B, TMEM11, TMEM11-DT, ENSG00000289453, MAP2K3, LINC02693, WSB1, MIR4522, LINC03146, ENSG00000266356, ENSG00000263368, KSR1, LGALS9, NOS2, LYRM9, ENSG00000266202, TMEM97, TNFAIP1, IFT20,
VTN, AC002094.4, ENSG00000279532, AC015917.2, H3P41, RPS7P1, FOXN1, UNC119, ALDOC, BLTP2, AC010761.6, AC010761.2, FAM222B, AC024267.3, FLOT2, AC024267.6, DHRS13, PHF12, SEZ6, ENSG00000263709, AC068025.1, ENSG00000264031, GIT1, AC104564.4, CORO6,
AC104564.2, ENSG00000263370, EFCAB5, AC011840.3, ENSG00000279431, AC005562.1, ENSG00000248121, ENSG00000290395, ENSG00000290928, AC127024.3, CRLF3, ATAD5, TEFM, ADAP2, RNF135, MIR4733, NF1, MIR4733HG, MIR193A, AC003101.2, UTP6, LRRC37B, ENSG00000264300, ENSG00000277511, RHBDL3,
CDK5R1, ENSG00000266718, AC079336.1, MYO1D, MYO1D-DT, TMEM98, SPACA3, CCL2, CCL7, RFFL, RASL10B, PGBDF, TAF15, AC015849.2, CCL5, ENSG00000275688, CCL15, CCL23, CCL3, CCL4, CCL3L3, CCL4L2, ZNHIT3, GGNBP2, ENSG00000275613,
DUSP14, SYNRG, AC243585.2, AC243571.2, DDX52, YWHAEP7, NPEPPSP1, ARHGAP23, MIR4734, AC006449.6, ENSG00000279119, CISD3, PIP4K2B, CWC25, MIR4727, MIR6779, FBXO47, RPL19, ENSG00000265460, CDK12, ERBB2, PGAP3, MIEN1, GSDMB, LRRC3C,
AC090844.2, GSDMA, CSF3, ENSG00000265799, SNORD124, MIR6884, MED24, THRA, NR1D1, MSL1, CASC3, WIPF2, CDC6, RARA, ENSG00000287644, TOP2A, TNS4, KRT10-AS1, KRT23, KRT40, KRTAP2-3, KRTAP2-4, KRTAP16-1, EIF1, HAP1,
NT5C3B, ODAD4, CNP, KCNH4, STAT5B, STAT5A, STAT3, CAVIN1, ATP6V0A1, MIR548AT, AC107993.1, AC067852.3, NAGLU, ENSG00000266929, TUBG1, RETREG3, AC100793.2, CNTNAP1, CCR10, EZH1, AC100793.4, RAMP2, RAMP2-AS1, VPS25, WNK4,
CNTD1, COA3, AOC2, AOC4P, LINC00671, G6PC1, LOC124900400, AARSD1, RPL27, ENSG00000267340, TMEM106A, MIR2117HG, MIR2117, ENSG00000237888, ETV4, CFAP97D1, CD300LG, MPP2, ENSG00000267166, AC007993.2, TMEM101, HDAC5, HROB, TMUB2, ASB16-AS1,
ATXN7L3-AS1, UBTF, RUNDC3A, GRN, ITGA2B, DBF4B, GFAP, KIF18B, ENSG00000267334, C1QL1, AC015936.2, MIR6784, ACBD4, HEXIM1, AC142472.1, HEXIM2, ENSG00000224505, ENSG00000233483, ENSG00000267278, MAP3K14, PLEKHM1, LINC02210, LINC02210-CRHR1, MAPT, KANSL1,
KANSL1-AS1, ENSG00000261575, ENSG00000291018, WNT3, GOSR2, ENSG00000261886, ENSG00000262633, ENSG00000262879, ITGB3, ENSG00000259753, AC068234.3, KPNB1, KPNB1-DT, SCRN2, AC018521.6, ENSG00000263798, COPZ2, MIR152, NFE2L1, NFE2L1-DT, AC004477.3, SKAP1-AS2, AC091179.1, TTLL6, ENSG00000251461,
B4GALNT2, ABI3, GNGT2, PHOSPHO1, FLJ40194, AC091180.5, PHB1, NGFR, AC006487.2, SPOP, FAM117A, KAT7, AC027801.1, DLX4, PDK2, AC002401.4, ENSG00000250282, SAMD14, TMEM92, LRRC59, AC021491.4, CACNA1G, AC005921.2, ANKRD40, ANKRD40CL,
TOB1, TOB1-AS1, AC005920.4, AC005920.1, AC005920.3, SPAG9, MBTD1, UTP18, CA10, TOM1L1, COX11, STXBP4, AC007638.1, NOG, DGKE, AC015912.1, TRIM25, AC015912.3, COIL, SCPEP1, AKAP1-DT, AC007114.2, ENSG00000286732, ENSG00000280028, MSI2-AS1,
MRPS23, ENSG00000280233, SRSF1, ENSG00000266086, ENSG00000279069, DYNLL2, DYNLL2-DT, ENSG00000286788, MPO, TSPOAP1-AS1, RNF43, ENSG00000289147, ENSG00000290039, RNVU1-34, TRIM37, LOC124904039, YPEL2, MIR4729, CLTC, AC091271.1, TUBD1, RPS6KB1, RNFT1, RNFT1-DT, HEATR6,
AC025048.1, CHCT1, ENSG00000213228, APPBP2, ENSG00000259349, PPM1D, KRT18P61, BCAS3, TBX2, AC005746.2, ENSG00000267280, LINC02875, INTS2, TLK2, AC005828.4, MAP3K3, LIMD2, STRADA, PRR29-AS1, ICAM2, TEX2, MILR1, ENSG00000256826, DDX5, CEP95,
SMURF2, ENSG00000291117, ENSG00000272400, ENSG00000264057, AMZ2P1, RGS9, HELZ, ENSG00000266473, PITPNC1, NOL11, KPNA2, ENSG00000266117, ENSG00000237854, LOC124904048, ENSG00000291214, AMZ2, AC005332.1, ARSG, SLC16A6, AC007780.1, WIPI1, PRKAR1A, ABCA6, MAP2K6, LINC02097,
ENSG00000288605, ENSG00000266501, COG1, AC097641.2, VCF1, MTNAP1, CPSF4L, CDC42EP4, GPRC5C, CD300C, AC064805.1, CD300LF, FADS6, USH1G, OTOP2, CDR2L, TRIM80P, SLC16A5, SLC25A19, ENSG00000228007, TMEM94, MIR6785, H3-3B, UNK, MIR4738,
WBP2, AC087289.5, TRIM65, AC087289.2, ACOX1, TEN1, TEN1-CDK3, EVPL, SRP68, ZACN, RNF157-AS1, FOXJ1, ENSG00000267518, AC015802.1, LOC122455342, ST6GALNAC2, ENSG00000267084, MXRA7, MFSD11, SRSF2, SNHG20, SCARNA16, MIR6516, AC111182.2, LOC112268198,
LINC01987, TMC6, TMC8, SYNGR2, ENSG00000283914, PGS1, LOC124900399, ENSG00000289922, CYTH1, CEP295NL, AC100788.1, C1QTNF1-AS1, ENPP7, CBX2, CBX8, AC100791.2, ENSG00000262772, CBX4, AC100791.1, LINC01979, AC100791.3, AC116025.2, LOC124904072, CCDC40, TBC1D16,
ENSG00000289689, GAA, EIF4A3, ENSG00000279259, SLC26A11, SGSH, ENDOV, RNF213-AS1, RPTOR, ENSG00000289764, LOC400627, CHMP6, AC127496.6, BAIAP2, MIR1250, LMTK1, PVALEF, SLC38A10, TMEM105, RENO1, AC110285.5, AC110285.2, MIR4740, ENSG00000278200, ENSG00000289140,
ACTG1, AC139149.1, FSCN2, NPLOC4, TSPAN10, PDE6G, AC139530.1, ENSG00000262660, MRPL12, SLC25A10, GCGR, MCRIP1, P4HB, ENSG00000278876, ARHGDIA, AC145207.6, ALYREF, NPB, PCYT2, MAFG, MILIP, ENSG00000263585, PYCR1, ASPSCR1, DUS1L,
AC132872.2, MIR6787, AC132938.2, CYBC1, AC132938.6, ENSG00000279744, AC124283.1, WDR45B, ENSG00000279613, RAB40B, ENSG00000289945, ENSG00000263063, FN3KRP, FN3K, ENSG00000288807, IL9RP4, USP14, THOC1, ENSG00000263884, CLUL1, TYMS, AP001178.1, AP000894.4, ENSG00000266575, ADCYAP1,
NDC80, METTL4, SMCHD1, CBX3P2, MYL12A, AP005329.3, AP001025.1, TGIF1, ENSG00000262001, DLGAP1-AS6, AP002478.2, DLGAP1-AS5, AP005203.1, ENSG00000264575, AP001496.2, ZBTB14, EPB41L3, MIR3976HG, MIR4317, L3MBTL4, PTPRM, LOC124904242, MTCL1, GACAT2, ANKRD12,
NDUFV2-AS1, RALBP1, RAB31, AP005271.1, NAPG, AP001180.2, AP005120.1, PIEZO2, CHMP1B, GNAL, AP005137.2, MPPE1, AP001269.4, ENSG00000266955, AP005264.4, ENSG00000279285, RNU7-129P, SPIRE1, CEP76, PSMG2, AP005482.2, PTPN2, ENSG00000267656, AP005131.4, RNMT,
MIMS1, MC5R, RPL36AP49, ZNF519, RNU6-316P, ENSG00000283294, AP006261.1, ABHD3, AC103987.2, ENSG00000265758, AC027449.1, CABLES1, SLC35D4, RMC1, NPC1, ANKRD29, LAMA3, LINC02958, TTC39C, TTC39C-AS1, AC007996.1, KCTD1, AC012588.1, AQP4-AS1, CDH2,
DSC2, ENSG00000265888, DSG2, AC021549.1, TTR, B4GALT6, AC017100.1, TRAPPC8, AC009831.1, RNF138, ENSG00000265008, LOC112268208, ENSG00000228835, DTNA, ENSG00000289867, MAPRE2, AC015967.1, ZNF24, ZNF396, AC090229.1, RPRD1A, ELP2, SLC39A6, ENSG00000288917, MOCOS,
COSMOC, FHOD3, TPGS2, KIAA1328, ENSG00000225253, PIK3C3, SYT4, SETBP1, SETBP1-DT, SIGLEC15, EPG5, ARK2C, HDHD2, IER3IP1, ENSG00000267228, RNU6-1131P, MIR4527HG, ZBTB7C, CTIF, ENSG00000279629, ENSG00000267764, SMAD7, C18orf32, AC100778.3, MIR1539,
RPL17-C18orf32, RPL17, SNORD58B, ENSG00000252139, ENSG00000266997, MIR4320, MYO5B, CXXC1, SKA1, MRO, SMAD4, ENSG00000289868, POLI, ENSG00000277324, CCDC68, WDR7, TXNL1, AC027097.2, ENSG00000267396, AC105105.1, ENSG00000252284, MALT1, MALT1-AS1, AC104365.3, LMAN1,
PMAIP1, PIGN, PHLPP1, BCL2, KDSR, KDSR-DT, VPS4B, DOK6, ENSG00000279221, SOCS6, ENSG00000266304, ENSG00000288828, CYB5A, AC090398.2, ENSG00000235297, CNDP2, AC015819.2, PTGR3, TSHZ1, ZNF516, ZNF516-DT, CCND3P2, ENSG00000266844, ATP9B, AC021594.2,
SLC66A2, AC114341.2, HSBP1L1, TXNL4A, ADNP2, ENSG00000282508, PLPP2, MIER2, MADCAM1, ENSG00000266933, CDC34, ENSG00000267036, POLRMT, RNF126, AC004156.1, FSTL3, PALM, ENSG00000267530, LOC101928450, AZU1, ELANE, MED16, RNU6-9, KISS1R, AC005379.1,
TMEM259, RNU6-2, ENSG00000279753, ARHGAP45, POLR2E, GPX4, SBNO2, ENSG00000267736, STK11, AC005330.1, ENSG00000279488, AC005329.2, RPS15, REEP6, PCSK4, MBD3, TCF3, REXO1, AC012615.1, AC012615.5, CSNK1G2, MKNK2, IZUMO4, MOB3A, PLEKHJ1,
MIR6789, MIR4321, OAZ1, ENSG00000273734, LINGO3, SPPL2B, LSM7, TIMM13, LMNB2, LINC01775, ENSG00000105694, AC092068.2, MIR7850, AC092068.3, SLC39A3, ENSG00000267001, ZNF554, ZNF555, ZNF556, ZNF57, ZNF77, TLE2, GNA11, S1PR4, ENSG00000289471,
NCLN, NFIC, CACTIN, ZFR2, DAPK3, PIAS4, ZBTB7A, SIRT6, ANKRD24, EBI3, YJU2, ENSG00000280247, TMIGD2, STAP2, MPND, CHAF1A, AC011498.3, UBXN6, HDGFL2, AC011498.1, PLIN4, PLIN5, SEMA6B, MYDGF, FEM1A,
AC005523.1, UHRF1, TINCR, ENSG00000289543, FUT6, LOC101928844, FUT5, CAPS, AC104532.2, RFX2-AS1, CLPP, AC011491.3, SLC25A23, CRB3, AC010503.1, AC010503.2, TNFSF9, TNFSF14, C3, SH2D3A, VAV1, ARHGEF18, PEX11G, ZNF358, CAMSAP3,
AC008763.1, MCEMP1, TRAPPC5, FCER2, AC010336.3, PRR36, MAP2K7, AC010336.1, AC010336.2, SNAPC2, CTXN1, ENSG00000269139, TIMM44, AC010336.8, ENSG00000289255, CERS4, AC022146.2, CD320, ENSG00000167774, RPS28, NDUFA7, MARCHF2, HNRNPM, ENSG00000279827, PRAM1,
ENSG00000267986, NFILZ, ZNF558, MBD3L1, AC008734.2, OR1M1, ZNF699, ZNF559, ZNF559-ZNF177, ZNF426, ZNF426-DT, ZNF121, ZNF562, ENSG00000196605, LOC124900430, RPL10P15, OLFM2, C3P1, SHFL, AC020931.1, PPAN, PPAN-P2RY11, MRPL4, AC011511.3, ICAM4,
ICAM5, ICAM4-AS1, RAVER1, AC114271.1, ICAM3, TYK2, CDC37, MIR1181, PDE4A, KEAP1, KRI1, ILF3, ILF3-DT, DNM2, MIR638, MIR4748, TMED1, HIKESHIP2, SMARCA4, SPC24, ENSG00000267082, ANGPTL8, TMEM205, PLPPR2, EPOR,
PRKCSH, ODAD3, ELAVL3, ACP5, ZNF627, ENSG00000289985, ZNF823, ZNF441, ZNF440, ZNF439, ZNF763, ZNF433, ZNF433-AS1, ENSG00000257355, ZNF878, ZNF844, ENSG00000214189, ENSG00000290812, ENSG00000213297, ZNF625, ZNF563, ZNF442, MAN2B1, WDR83, WDR83OS,
ENSG00000269590, DHPS, ENSG00000285589, FBXW9, HOOK2, AC018761.3, MIR5684, JUNB, RNASEH2A, RTBDN-AS1, RAD23A, GADD45GIP1, DAND5, NFIX, ENSG00000267417, ENSG00000279044, MRI1, MIR27A, MIR23A, MIR24-2, PALM3, MISP3, MIR1199, C19orf67, SMIM46,
LOC124904642, ASF1B, ADGRE5, GIPC1, NDUFB7, ADGRE2, HACL2, BRD4, LOC124904643, WIZ, MIR1470, RASAL3, PGLYRP2, CYP4F8, AC093072.1, CYP4F3, CYP4F11, TPM4, ENSG00000267517, ENSG00000279198, RAB8A, ENSG00000269243, HSH2D, AP1M1, AC020911.3,
ENSG00000289333, EPS15L1, ENSG00000289330, AC008764.7, ENSG00000279748, TMEM38A, SMIM7, ENSG00000268790, NWD1, F2RL3, OCEL1, NR2F6, USHBP1, ABHD8, DDA1, GTPBP3, TMEM221, PGLS, PGLS-DT, NIBAN3, COLGALT1, B3GNT3, ENSG00000279172, MAST3, PIK3R2,
ENSG00000268173, ENSG00000269145, IFI30, MPV17L2, AC005759.1, IQCN, MIR3188, ENSG00000241464, RN7SL513P, GDF15, SSBP4, ELL, KXD1, CRLF1, KLHL26, CRTC1, GDF1, CERS1, SUGP2, ARMC6, SLC25A42, ENSG00000288837, TMEM161A, ENSG00000064489, RFXANK,
BORCS8, TM6SF2, ENSG00000267629, GATAD2A, TSSK6, NDUFA13, ENSG00000258674, ENSG00000259242, GMIP, ATP13A1, ZNF101, ZNF14, ZNF253, ZNF737, ZNF626, ENSG00000269110, ZNF66, ZNF430, ZNF714, ZNF431, ZNF708, ZNF43, ZNF724, AC092329.4, ZNF91,
ZNF675, ZNF254, AC092279.1, LINC00662, LINC02987, UQCRFS1, UQCRFS1-DT, PLEKHF1, C19orf12, ENSG00000289030, AC008798.2, PDCD5, ANKRD27, RGS9BP, SLC7A9, CEP89, FAAP24, ENSG00000267725, AC008738.6, AC008738.5, AC008738.2, PEPD, CHST8, GARRE1, AC010504.1,
GPI, WTIP, ENSG00000271049, ZNF181, AC020910.5, LINC02965, ZNF30, ENSG00000270876, GRAMD1A, ENSG00000269303, HPN, FXYD3, LGI4, FXYD5, AC002128.2, USF2, HAMP, FFAR1, FFAR3, ENSG00000288731, ENSG00000289246, FFAR2, DMKN, GAPDHS, TMEM147,
TMEM147-AS1, AD000090.1, HAUS5, HAUS5-DT, RBM42, COX6B1, ENSG00000226510, IGFLR1, U2AF1L4, ENSG00000188223, PSENEN, ENSG00000267120, LIN37, PROSER3, TEX14BP, PRODH2, TYROBP, SDHAF1, SYNE4, ALKBH6, ENSG00000248101, LOC101927572, TBCB, POLR2I, ZNF146,
ZNF565, ENSG00000266973, ZFP14, AC092295.1, ZNF260, ZNF529, ZNF529-AS1, ZNF461, ZNF567, ENSG00000225975, ZNF790, ZNF345, ENSG00000291239, ZNF585A, ZNF383, ZNF875, ZNF527, ZNF570, ZNF569, ZNF781, ZNF607, ENSG00000267552, ZNF573, ENSG00000267422, SPINT2,
C19orf33, YIF1B, CATSPERG, AC005625.1, GGN, SPRED3, TSLIG3C, EIF3K, ENSG00000267375, AC104534.1, MRPS12, FBXO17, AC010605.1, SAMD4B, AC011445.2, PAF1, MED29, MIR4530, PLEKHG2, RPS16, SUPT5H, EID2, RPS29P25, FBL, ENSG00000187534,
PSMC4, CCNP, MIR641, AKT2, SERTAD1, AC010271.2, SERTAD3, SERTAD3-AS1, BLVRB, SPTBN4, SHKBP1, EGLN2, CYP2S1, AXL, AC243960.3, ENSG00000289298, CEACAM21, AC243960.1, CEACAM4, LOC112268252, LYPD4, ARHGEF1, ERFL, ZNF574, ENSG00000289115,
POU2F2, ENSG00000254887, ZNF526, GSK3A, ENSG00000279539, PAFAH1B3, PRR19, MEGF8, ZNF575, XRCC1, PINLYP, L34079.3, CADM4, PLAUR, SMG9, ZNF283, AC006213.2, ENSG00000267191, ZNF45, ZNF155, ZNF222, ENSG00000267022, ENSG00000267144, ZNF284, ZNF224,
ZNF225-AS1, ZNF225, ZNF234, ENSG00000289428, ZNF226, AC138470.2, ZNF227, ZNF112, IGSF23, PVR, CEACAM16, CEACAM16-AS1, ENSG00000252200, ENSG00000288773, CBLC, BCAM, NECTIN2, TOMM40, APOC1P1, ENSG00000224916, APOC4, APOC2, AC005757.1, NKPD1, TRAPPC6A,
BLOC1S3, PPP1R13L, MIR6088, FOSB, RTN2, PPM1N, GIPR, QPCTL, SNRPD2, FBXO46, DMPK, MYPOP, NANOS2, CCDC61, HIF3A, ENSG00000269151, CALM3, PPP5D1P, AC093503.2, DACT3, DACT3-AS1, PRKD2, SLC1A5, AP2S1, TMEM160,
KPTN, ENSG00000268061, NAPA, BICRA, BICRA-AS2, ENSG00000278999, TPRX2, SULT2A1, CARD8, CARD8-AS1, EMP3, SYNGR4, TMEM143, CYTH2, LOC105372430, LMTK3, SULT2B1, AC008403.3, SEC1P, CA11, FUT2, MAMSTR, FGF21, RNU6-317P, LOC105372432,
HSD17B14, PLEKHA4, DHDH, BAX, GYS1, RUVBL2, RN7SL708P, SNRNP70, LIN7B, PPFIA3, C19orf73, HRC, TRPM4, CD37, ENSG00000268157, TEAD2, DKKL1, ALDH16A1, SNORD33, SNORD32A, SNORD34, PRRG2, NOSIP, RRAS, PRMT1,
MED25, MIR6800, PTOV1, PTOV1-AS1, TBC1D17, AKT1S1, VRK3, ZNF473, ENSG00000287001, KCNC3, NR1H2, POLD1, ENSG00000142539, ASPDH, C19orf48P, LOC105372441, KLK6, KLK10, KLK13, ENSG00000267990, SIGLEC7, SIGLEC17P, ENSG00000268849, ENSG00000290859, ENSG00000267905,
VSIG10L, AC008750.5, NKG7, LIM2, ENSG00000268889, SIGLEC10, ENSG00000269181, ENSG00000268957, SIGLEC12, SIGLEC6, ENSG00000268267, SIGLEC14, FPR1, ZNF649, ZNF614, ZNF841, ZNF616, ZNF836, ENSG00000267827, AC010320.1, ZNF766, ZNF480, AC010320.3, ZNF528, ZNF528-AS1,
ZNF808, LOC137778871, ENSG00000288953, ZNF611, ZNF600, ZNF28, ZNF468, ZNF816, ZNF816-ZNF321P, ZNF415, AC092070.1, ZNF845, ZNF765, ZNF761, TPM3P9, ZNF813, ENSG00000270347, MIR524, ENSG00000269842, ENSG00000238150, MYADM, OSCAR, PRPF31, TFPT, LENG1,
TSEN34, ENSG00000249189, MIR4752, LILRA5, ENSG00000275210, LILRA4, LAIR1, LENG8, LENG8-AS1, LENG9, ENSG00000213016, KIR3DX1, LILRA2, LILRB1, NLRP7, ENSG00000243494, ENSG00000267265, RDH13, PPP1R12C, PTPRH, TMEM86B, ENSG00000276570, PPP6R1, HSPBP1, BRSK1,
GARIN5B, TMEM190, AC020922.3, RPL28, UBE2S, ISOC2, ENSG00000279063, NAT14, SSC5D, SBK3, ZNF579, ZNF784, LINC01864, ENSG00000279959, ZNF444, ENSG00000279794, ZSCAN5A, ZSCAN5A-AS1, ZNF583, ZNF71, ZIM2-AS1, ZNF460, ZNF460-AS1, ZNF543, ZNF547,
TRAPPC2B, ENSG00000268133, ZNF17, ZNF772, ENSG00000268163, ENSG00000268266, ZNF550, ZNF134, ZNF211, TPRG1LP1, ZNF551, ENSG00000269026, ZNF776, ENSG00000268750, ZNF587B, ZNF587, ZNF417, ENSG00000269476, ZNF256, ZNF274, ZNF544, ENSG00000283515, ZSCAN22, LOC105372480, A1BG,
ZNF497, ENSG00000252211, ENSG00000268230, ENSG00000269054, ZNF837, ENSG00000268543, AC012313.9, ZBTB45, TRIM28, RN7SL525P, CHMP2A, ENSG00000267858, ENSG00000269032, FAM110C, SH3YL1, TMEM18, TMEM18-DT, TRAPPC12, AC108488.1, RPS7, LOC124907726, COLEC11, ENSG00000289136, CMPK2, AC092617.1,
LOC105373411, ID2-AS1, ENSG00000242136, AC093904.1, ITGB1BP1, CPSF3, ADAM17, ENSG00000271855, LOC105373418, ENSG00000243491, ENSG00000289033, AC104794.3, RRM2, HPCAL1, ODC1, ENSG00000257135, NOL10, RN7SL832P, KCNF1, SLC66A3, ENSG00000230952, AC099344.2, GREB1, NTSR2, AC106875.2,
LOC100506405, LPIN1, MIR3681HG, LOC105373432, AC009486.1, LOC100506474, AC011897.1, NBAS, DDX1, ENSG00000279663, VSNL1, SMC6, GEN1, KCNS3, RDH14, LINC01376, MIR4757, OSR1, WDR35, WDR35-DT, LAPTM4A, ENSG00000223734, PUM2, AC023137.1, ENSG00000280390,
APOB, AC010872.2, AC012506.2, ENSG00000235497, ATAD2B, UBXN2A, MFSD2B, RNU6-370P, PFN4, ITSN2, ENSG00000286829, DNAJC27, DNAJC27-AS1, EFR3B, DNMT3A, ENSG00000289567, ENSG00000187536, ENSG00000217718, KIF3C, SELENOI, ADGRF3, CIMIP2C, AGBL5, AGBL5-AS1, EMILIN1,
KHK, ABHD1, SLC5A6, ATRAID, MPV17, EIF2B4, SNX17, ZNF513, PPM1G, IFT172, GCKR, CCDC121, GPN1, SUPT7L, SLC4A1AP, LINC01460, LOC105374378, BABAM2, RBKS, FOSL2, ENSG00000227938, TRMT61B, WDR43, TOGARAM2, CLIP4,
AC105398.1, YPEL5, LBH, MEMO1, DPY30, ENSG00000288937, SPAST, NLRC4, YIPF4, LOC100271832, LTBP1, ENSG00000119812, RACK1P2, STRN, EIF2AK2, SULT6B1, CEBPZOS, NDUFAF7, CEBPZ, QPCT, ENSG00000285925, CDC42EP3, ENSG00000225402, RMDN2, RNU6-951P,
AC009229.3, ATL2, AC016995.1, LINC02613, GEMIN6, DHX57, MORN2, SOS1, THUMPD2, PKDCC, MTA3, HAAO, ENSG00000288886, AC010883.3, AC010883.1, C1GALT1C1L, DYNC2LI1, ABCG5, ABCG8, LRPPRC, ENSG00000288707, PPM1B, ENSG00000273106, ENSG00000285542, SLC3A1,
ENSG00000276229, ENSG00000277809, SRBD1, PRKCE, LINC01820, CRIPT, PIGF, MCFD2, AC093732.1, AC073283.1, CALM2, ENSG00000273269, EPCAM, ENSG00000234690, ENSG00000235369, FBXO11, LOC100506235, FOXN2, LOC105374593, PPP1R21, ENSG00000272663, NRXN1, CHAC2, ACYP2, ENSG00000289065,
CIMIP6, ENSG00000237887, AC092839.2, ENSG00000289627, RNU6-433P, ENSG00000290071, RPS27A, CLHC1, CCDC88A, CFAP36, PNPT1, CCDC85A, AC007100.1, ENSG00000228590, BCL11A, REL, REL-DT, PUS10, PEX13, ENSG00000212978, DEMA1, AHSA2P, USP34, USP34-DT, ENSG00000213486,
FAM161A, ENSG00000289247, COMMD1, B3GNT2, EHBP1, VPS54, ENSG00000288932, AFTPH, ENSG00000260101, LINC02579, SERTAD2, RN7SL211P, SLC1A4, LINC02576, RAB1A, LOC124906140, AC012370.1, RN7SL635P, MEIS1, PNO1, DNAAF10, AC017083.1, PLEK, ENSG00000203395, APLF,
FBXO48, ARHGAP25, ENSG00000283586, ANTXR1, RNA5SP96, ANXA4, GMCL1, ENSG00000275381, AC022201.1, TGFA-IT1, TGFA, ENSG00000235035, LINC01143, VAX2, ENSG00000277764, ATP6V1B1-AS1, ANKRD53, AC007881.2, NAGK, AC007881.3, MCEE, MPHOSPH10, ZNF638, ENSG00000289463, DYSF,
EXOC6B, EMX1, RAB11FIP5, AC010913.1, SMYD5, PRADC1, CCT7, NAT8, ALMS1P1, C2orf78, STAMBP, DGUOK, DGUOK-AS1, BOLA3, BOLA3-DT, MOB1A, AC073263.2, ENSG00000234521, WDR54, ENSG00000159239, C2orf81, INO80B, INO80B-WBP1, LBX2, LBX2-AS1,
AC005041.3, TLX2, DQX1, AUP1, HTRA2, LOXL3, RPS28P5, LOC102724497, HK2, LINC01291, AC104135.1, LINC01293, POLE4, TACR1-AS1, EVA1A, LOC124906195, ENSG00000186854, AC022210.2, KCMF1, LINC01964, TGOLN2, ENSG00000290110, RETSAT, ELMOD3, SH2D6,
GGCX, VAMP8, VAMP5, ENSG00000229498, ST3GAL5, AC012511.1, POLR1A, PTCD3, MRPL35, LOC124900517, RNF103, RNF103-CHMP3, CD8A, ENSG00000266931, ANAPC1P2, AC092651.3, CYTOR, FABP1, ENSG00000288734, EIF2AK3, EIF2AK3-DT, IGKC, ENSG00000290104, IGKV4-1, IGKV5-2,
LOC107985911, LSP1P4, ENSG00000291142, CYP4F32P, FAM95A, ZNF514, ZNF892, ENSG00000289370, FAHD2A, DUSP2, STARD7, ENSG00000204685, AC021188.1, ITPRIPL1, KANSL3, LMAN2L, CNNM4, CNNM3, ENSG00000289135, ANKRD36, ZAP70, TMEM131, UNC50, COA5, MGAT4A,
TSGA10, LIPT1, ENSG00000273155, LYG2, TXNDC9, EIF5B, CHST10, PDCL3, NPAS2, ENSG00000289077, AC092168.2, RPL31, AC016738.1, CNOT11, RFX8, MAP4K4, IL1R2, ENSG00000205716, ENSG00000277527, LINC01831, ENSG00000234177, LINC01159, TGFBRAP1, TSLIG2, ENSG00000272994,
AC108058.1, FHL2, UXS1, RPL27AP4, SULT1C2, GMCL1P2, ENSG00000271284, GCC2-AS1, SEPTIN10, SOWAHC, NPHP1, MTLN, BUB1, LOC105373554, BCL2L11, DBF4P2, ENSG00000236307, MERTK, RGPD8, TTL, POLR1B, CHCHD5, ENSG00000237753, LOC124907871, AMANZI,
IL37, PAX8-AS1, PAX8, ENSG00000289035, ZNG1B, MIR1302-3, ENSG00000287165, WASH2P, SLC35F5, ACTR3, AC110769.2, LOC124906194, DPP10, DDX18, ENSG00000224967, CCDC93, ENSG00000279227, INSIG2, STEAP3, CFAP221, PTPN4, EPB41L5, TMEM185B, LINC01101, AC073257.1,
CLASP1, NIFK-AS1, TSN, RNU7-182P, ERCC3, AC068282.1, AC068282.2, PROC, AC010976.1, IWS1, GPR17, WDR33, POLR2D, AMMECR1L, AC012306.2, ENSG00000286873, SAP130, UGGT1, ENSG00000289982, HS6ST1, SMPD4, MZT2B, ENSG00000227632, VMA22, IMP4,
PTPN18, AMER3, LOC124907890, FAM168B, PLEKHB2, MIR4784, CCDC74A, NBEAP2, CDRT15P3, AC103564.1, AC097532.2, AC097532.3, GPR39, G3BP1P1, LCT-AS1, MCM6, HNMT, SPOPL, ENSG00000228043, LRP1B, KYNU, QTMAN, ENSG00000232606, ENSG00000287115, ENSG00000229143,
ORC4, MBD5, ENSG00000228848, AC105402.4, LYPD6, RND3, RIF1, AC079790.1, CACNB4, FMNL2, AC012066.2, RPRM, CYTIP, ACVR1C, ACVR1, BAZ2B-AS1, MARCHF7, AC009961.1, LINC02478, PSMD14, PSMD14-DT, DPP4, ENSG00000230918, IFIH1, ENSG00000237844,
AC019197.1, CSRNP3, AC009495.3, SCN1A, ENSG00000236107, B3GALT1, AC073050.1, NOSTRIN, SPC25, DHRS9, LRP2, PHOSPHO2, CFAP210, LOC124900531, ENSG00000214369, UBR3, RNU6-1006P, ENSG00000213981, ENSG00000234350, GAD1, AC007405.2, TLK1, CYBRD1, DLX1, DLX2,
DLX2-DT, AC104088.3, LOC105373742, PDK1, ENSG00000225205, MAP3K20, LOC100289479, SP3, CIRSR, SCRN3, WIPF1, CHN1, RNU6-1290P, ENSG00000289349, LNPK, HOXD3, AC009336.1, ENSG00000218175, MTX2, LINC01117, HNRNPA3, AC079305.3, MIR4444-1, ENSG00000225808, MIR3128
